# USPL1

Organism: Homo sapiens
Source: Harmonizome dataset Pathway Commons Protein-Protein Interactions
Set type: interacting protein
Association: protein-protein associations from low-throughput or high-throughput protein-protein interaction data
Measurement: association by data aggregation

ubiquitin specific peptidase like 1.  (NCBI Entrez Gene Database, 10208)

Genes (23):
- ANKFY1 (ankyrin repeat and FYVE domain containing 1)
- ANXA1 (annexin A1)
- CIAO2B (cytosolic iron-sulfur assembly component 2B)
- CKB (creatine kinase B)
- COIL (coilin)
- E2F1 (E2F transcription factor 1)
- ELL (elongation factor for RNA polymerase II)
- HNF4A (hepatocyte nuclear factor 4 alpha)
- KIF5B (kinesin family member 5B)
- KRT4 (keratin 4)
- KRT85 (keratin 85)
- MAX (MYC associated transcriptional regulator X)
- MMS19 (MMS19 cytosolic iron-sulfur assembly component)
- MYC (MYC proto-oncogene, bHLH transcription factor)
- ONECUT1 (one cut homeobox 1)
- PGD (phosphogluconate dehydrogenase)
- PIP (prolactin induced protein)
- PKLR (pyruvate kinase L/R)
- RANGAP1 (Ran GTPase activating protein 1)
- SUMO1 (small ubiquitin like modifier 1)
- SUMO2 (small ubiquitin like modifier 2)
- SUMO3 (small ubiquitin like modifier 3)
- TAF1 (TATA-box binding protein associated factor 1)

Link: http://www.ncbi.nlm.nih.gov/gene/10208
